# G-protein-independent seven transmembrane receptor signaling

Organism: Homo sapiens
Source: Enrichr library BioPlanet 2019
Set type: genes taking part in a curated pathway
Resource: https://tripod.nih.gov/bioplanet/

Genes (19):
GRK1 GRK4 GRK5 GRK6 GRK7 MAPK1 MAPK10 MAPK11 MAPK12 MAPK13 MAPK14 MAPK15 MAPK3 MAPK4 MAPK6 MAPK7 MAPK8 MAPK9 SOAT1
